Organism: Mus musculus
Source: TFLink, small- and large-scale evidence

Targets (4):
- Fabp7 (fatty acid binding protein 7, brain)
- Calr (calreticulin)
- Rnd2 (Rho family GTPase 2)
- Pou5f1 (POU domain, class 5, transcription factor 1)

Transcription factor: Nr2f1 (nuclear receptor subfamily 2, group F, member 1)
